# pontocerebellar hypoplasia type 8

Organism: Rattus norvegicus
Source: Alliance of Genome Resources disease annotations
Evidence codes: IEA electronic annotation

A pontocerebellar hypoplasia that is characterized by delayed psychomotor development, chorea, hypotonia, spasticity and visual defects, has material basis in autosomal recessive inheritance of mutation in the CHMP1A gene.

Associated genes (1):
- Chmp1a (charged multivesicular body protein 1A): implicated via orthology, IEA based on CHMP1A (Hsa), chmp1a (Dre)

Identifier: DOID:0060277
Synonyms: CHMP1A-RELATED CONDITION; PCH8
Parent terms: is a pontocerebellar hypoplasia
